Relations of Homo sapiens IFFO1 in curated interaction databases, through Pathway Commons

IFFO1 interacts with ACAP1 (IntAct/BioGRID/HPRD) [PMID 16189514]; AMOT (BioGRID) [PMID 34079125]; AMOTL1 (IntAct/BioGRID) [PMID 27173435]; ANGPT4 (BioGRID) [PMID 33961781]; BICD1 (BioGRID) [PMID 28718761]; BLTP3B (IntAct/BioGRID) [PMID 27173435]; CDADC1 (IntAct/BioGRID) [PMID 27173435]; CEP135 (BioGRID) [PMID 34079125]; CFAP184 (BioGRID) [PMID 33961781]; COBLL1 (IntAct/BioGRID) [PMID 27173435]; COG5 (IntAct/BioGRID) [PMID 28514442, 33961781]; DDHD1 (IntAct/BioGRID) [PMID 27173435]; DKK3 (IntAct/BioGRID) [PMID 28514442, 33961781]; DUSP16 (BioGRID) [PMID 33961781]; DYNLL1 (BioGRID) [PMID 33961781, 35271311]; DYNLL2 (BioGRID) [PMID 33961781, 35271311]; EGLN3 (IntAct/BioGRID) [PMID 26972000]; FAM167A (IntAct/BioGRID) [PMID 28514442, 33961781]; FSD2 (BioGRID) [PMID 33961781]; GFAP (BioGRID) [PMID 34079125]; GFI1B (IntAct/BioGRID/HPRD) [PMID 16713569]; GPC6 (HPRD) [PMID 16189514]; HMBOX1 (IntAct/BioGRID) [PMID 27173435]; IL23A (IntAct/BioGRID) [PMID 26186194, 28514442, 33961781]; KRT2 (BioGRID) [PMID 33961781].
IFFO1 interacts with KRT40 (BioGRID) [PMID 33961781]; KRT73 (BioGRID) [PMID 33961781]; KRT78 (BioGRID) [PMID 33961781]; KRT81 (BioGRID) [PMID 33961781]; KRT86 (BioGRID) [PMID 33961781]; LATS2 (BioGRID) [PMID 24255178]; LIG4 (IntAct) [PMID 31548606]; LMNA (IntAct/BioGRID) [PMID 24623722, 31548606]; MAGEA9 (BioGRID) [PMID 33961781]; MAGEA9B (BioGRID) [PMID 33961781]; NDN (IntAct/BioGRID) [PMID 24722188]; NHEJ1 (IntAct) [PMID 31548606]; P4HA2 (IntAct/BioGRID) [PMID 28514442]; PPP1R13B (BioGRID) [PMID 33961781]; PRKDC (IntAct) [PMID 31548606]; PRPH (BioGRID) [PMID 34079125]; RBSN (IntAct/BioGRID) [PMID 28514442, 33961781]; RHOU (BioGRID) [PMID 26598620]; RNF183 (IntAct/BioGRID) [PMID 16189514]; RPL28 (IntAct/BioGRID) [PMID 28514442]; SCML1 (IntAct/BioGRID) [PMID 27173435]; SNX32 (IntAct/BioGRID) [PMID 28514442, 33961781]; SYNE3 (BioGRID) [PMID 34079125]; TCHP (BioGRID) [PMID 21516116]; TLK2 (IntAct/BioGRID) [PMID 27173435].
IFFO1 interacts with TPTE2 (IntAct/BioGRID) [PMID 28514442, 33961781]; VIM (BioGRID) [PMID 34079125]; WHAMMP3 (BioGRID) [PMID 33961781]; XRCC4 (IntAct/BioGRID/HPRD) [PMID 16189514, 26186194, 28514442, 31548606, 33961781]; XRCC5 (IntAct) [PMID 31548606]; ZBBX (IntAct/BioGRID) [PMID 28514442, 33961781]; ZNF331 (IntAct/BioGRID) [PMID 28514442, 33961781]; ZNF574 (IntAct/BioGRID) [PMID 28514442, 33961781].